# Keratosis Pillaris

Organism: Homo sapiens
Source: Harmonizome dataset DisGeNET Gene-Disease Associations
Set type: disease
Association: gene-disease associations curated from genetic association studies
Measurement: genetic association by data aggregation from genome-wide association and other genetic association studies

Genes (27):
- PTPN11 (protein tyrosine phosphatase non-receptor type 11)
- SOS1 (SOS Ras/Rac guanine nucleotide exchange factor 1)
- KRT81 (keratin 81)
- BTG1 (BTG anti-proliferation factor 1)
- KRT86 (keratin 86)
- WNT10A (Wnt family member 10A)
- KRT16 (keratin 16)
- MSH2 (mutS homolog 2)
- FLG (filaggrin)
- MBTPS2 (membrane bound transcription factor peptidase, site 2)
- KDF1 (keratinocyte differentiation factor 1)
- NRAS (NRAS proto-oncogene, GTPase)
- SGSM3 (small G protein signaling modulator 3)
- GJA1 (gap junction protein alpha 1)
- KRT83 (keratin 83)
- LAMA1 (laminin subunit alpha 1)
- KISS1 (KiSS-1 metastasis suppressor)
- COL6A2 (collagen type VI alpha 2 chain)
- KRT5 (keratin 5)
- SAT1 (spermidine/spermine N1-acetyltransferase 1)
- LRP1 (LDL receptor related protein 1)
- MLH1 (mutL homolog 1)
- COL6A5 (collagen type VI alpha 5 chain)
- COL6A3 (collagen type VI alpha 3 chain)
- COL6A1 (collagen type VI alpha 1 chain)
- BRAF (B-Raf proto-oncogene, serine/threonine kinase)
- ABCA12 (ATP binding cassette subfamily A member 12)

Link: https://www.disgenet.org/browser/0/1/0/C0263383
